microRNA set: GO0022010 central nervous system myelination
Species: Mus musculus
Database: miEAA, miRWalk GO mature

microRNAs (15):
mmu-let-7b-5p, mmu-miR-124-3p, mmu-miR-149-5p, mmu-miR-15a-5p, mmu-miR-181a-5p, mmu-miR-19b-3p, mmu-miR-219a-5p, mmu-miR-223-3p, mmu-miR-26a-5p, mmu-miR-30e-5p, mmu-miR-34b-5p, mmu-miR-362-5p, mmu-miR-425-5p, mmu-miR-758-3p, mmu-miR-7b-5p
